# increased blinking frequency

Organism: Mus musculus
Source: Mouse Genome Informatics, Mammalian Phenotype annotations of single-gene genotypes

greater number of occurrences of the normal reflex of closing the eyes frequently and rapidly

Genes whose perturbation gives this phenotype (7):
- Awat1 (acyl-CoA wax alcohol acyltransferase 1): Awat1<em1Akih>/Awat1<em1Akih> PMID:34113821
- Awat2 (acyl-CoA wax alcohol acyltransferase 2): Awat2<em1Akih>/Awat2<em1Akih> PMID:34113821
- ec: ec/ec PMID:13969965
- Far2 (fatty acyl CoA reductase 2): Far2<em1Akih>/Far2<em1Akih> PMID:35238077
- Hdac4 (histone deacetylase 4): Hdac4<Gt(OST361114)Lex>/Hdac4<Gt(OST361114)Lex> PMID:19672313
- Kcna1 (potassium voltage-gated channel, shaker-related subfamily, member 1): Kcna1<tm1Tem>/Kcna1<tm1Tem> PMID:9581771
- Kcnma1 (potassium large conductance calcium-activated channel, subfamily M, alpha member 1): Kcnma1<tm1Ruth>/Kcnma1<tm1Ruth> PMID:15194823

Identifier: MP:0001994
Synonyms: increased blinking
Parent terms: is a abnormal blinking
